Organism: Drosophila melanogaster
Source: FlyEnrichr library GO Biological Process 2018
Set type: genes annotated to a Gene Ontology biological process

Genes (15):
how, caup, pcs, slou, tup, abd-A, jeb, N, Antp, ara, kn, Ubx, Egfr, CG9849, numb

Set: muscle cell fate commitment (GO:0042693)
